Organism: Homo sapiens
Source: Enrichr library Azimuth 2023
Set type: marker genes of a cell type
Resource: https://azimuth.hubmapconsortium.org/

Genes (9):
ALDH1A2, CFH, CLDN1, ENTREP2, KCNT2, KLRG2, LINC01435, RBFOX1, SLC4A11

Set: Kidney-L3-Parietal Epithelial
